Curated Gene Ontology annotations of one organism
Evidence codes: IDA direct assay; ISS sequence or structural similarity

glycerol metabolic process (biological process, GO:0006071)
- glpK (Glycerol kinase): involved in, ISS

chlorite O2-lyase activity (molecular function, GO:0050587)
- Daro_2580 (Chlorite dismutase): enables, IDA PMID:18422344

glycerol kinase activity (molecular function, GO:0004370)
- glpK: enables, ISS

protein homodimerization activity (molecular function, GO:0042803)
- hemF (Oxygen-dependent coproporphyrinogen-III oxidase): enables, ISS

periplasmic space (cellular component, GO:0042597)
- Daro_2580: located in, ISS PMID:18422344

Organism: Dechloromonas aromatica RCB
